Organism: Dictyostelium discoideum
Source: Gene Ontology annotations
Aspect: biological process
Evidence codes: IEA electronic annotation

Genes annotated directly: involved in, IEA (14):
- zntA (zinc transporter)
- DDB_G0275815 (natural resistance-associated macrophage protein)
- nramp1 (natural resistance-associated macrophage protein)
- DDB_G0292412 (cation transporter)
- zntD (zinc transporter)
- DDB_G0291384 (hypothetical protein)
- DDB_G0286043 (hypothetical protein)
- DDB_G0273091 (ZIP family zinc transporter)
- DDB_G0273809 (ZIP family zinc transporter)
- DDB_G0281921 (ZIP zinc transporter protein)
- DDB_G0271672 (ZIP zinc transporter protein)
- zntB (zinc transporter)
- DDB_G0278047 (hypothetical protein)
- zntC (zinc transporter)

Further genes annotated to more specific terms (62):
DDB_G0284605, DDB_G0289707, DDB_G0270160, p2xD, DDB_G0291141, vatP, atox1, potA, DDB_G0273235, mcfU, mcfE, CAX1, DDB_G0275813, DDB_G0269332, DDB_G0272999, DDB_G0275951, DDB_G0287331, DDB_G0285587, patA, DDB_G0292830, DDB_G0268810, DDB_G0285545, DDB_G0286639, mcfF, ionA,
DDB_G0275377, DDB_G0278675, DDB_G0267924, DDB_G0287959, plc, p2xC, p2xA, DDB_G0269590, DDB_G0275169, DDB_G0286429, DDB_G0290253, kcnma1, iplA, DDB_G0287617, DDB_G0288055, commd3, atp7a, p80, DDB_G0289985, p2xE, mmgt, DDB_G0289473, DDB_G0278609, DDB_G0283629, DDB_G0281877,
DDB_G0277181, DDB_G0289715, DDB_G0279065, DDB_G0281489, nhe1, DDB_G0282067, p2xB, DDB_G0270186, DDB_G0273675, DDB_G0269864, DDB_G0289105, DDB_G0287825

GO term: metal ion transport
The directed movement of metal ions, any metal ion with an electric charge, into, out of or within a cell, or between cells, by means of some agent such as a transporter or pore.
Identifier: GO:0030001
Parent terms: is a monoatomic cation transport
Child terms with annotated genes: transition metal ion transport (31); potassium ion transport (13); sodium ion transport (5); calcium ion transport (24); magnesium ion transport (7)
